Set: Glycolysis
Species: Homo sapiens
Database: Harmonizome dataset Reactome Pathways 2024
Link: https://reactome.org/PathwayBrowser/#/R-HSA-70171
Set type: pathway
Association: protein-pathway associations from curated pathways
Measurement: association by literature curation

Genes (74):
AAAS, ADPGK, ALDOA, ALDOB, ALDOC, BPGM, ENO1, ENO2, ENO3, ENO4, GAPDH, GAPDHS, GCK, GCKR, GNPDA1, GNPDA2, GPI, HK1, HK2, HK3, HKDC1, NDC1, NUP107, NUP133, NUP153,
NUP155, NUP160, NUP188, NUP205, NUP210, NUP214, NUP35, NUP37, NUP42, NUP43, NUP50, NUP54, NUP58, NUP62, NUP85, NUP88, NUP93, NUP98, PFKFB1, PFKFB2, PFKFB3, PFKFB4, PFKL, PFKM, PFKP,
PGAM1, PGAM2, PGK1, PGK2, PGM2L1, PGP, PKLR, PKM, POM121, POM121C, PPP2CA, PPP2CB, PPP2R1A, PPP2R1B, PPP2R5D, PRKACA, PRKACB, PRKACG, RAE1, RANBP2, SEC13, SEH1L, TPI1, TPR
